Organism: Homo sapiens
Source: Harmonizome dataset DisGeNET Gene-Phenotype Associations
Set type: phenotype
Association: gene-phenotype associations curated from genetic association studies
Measurement: genetic association by data aggregation from genome-wide association and other genetic association studies

Genes (183):
TBC1D8, PRXL2A, FEZ2, TRDN, IL34, STAG1, KAZALD1, COL4A3, ATP13A2, RARB, PLEKHA7, EXOC2, ARHGEF12, ARID5B, RUNX2, KLF5, SCAMP1, ANTXR1, TGFBR2, SYNJ2, FMNL2, GTF2B, ETS2, PTCH2, GLIS3,
GPR158, GAB2, SEPTIN9, ADAMTS2, LIN28B, CRK, TYR, GNB1L, ZNF891, CLIC5, TMEM26, BABAM2, ABCA6, SMIM12, CADM2, HIVEP3, TNS1, ST7L, ADAM12, POU6F2, DAAM2, TCF4, EFHC1, ANGPT2, FBN1,
MFF, EMID1, NEURL1, F2, FAM186A, PTPRR, MCPH1, PPP2R3A, PKN2, AFF3, SEL1L, RTL10, ANGPT1, NPHP3, DPF3, TSPAN10, SEMA3F, TANGO2, ZNF516, NDUFAF6, TMEM119, AFAP1, TFEC, AHRR, TGFB2,
SPI1, PARD3B, PCSK5, RALGPS1, LMX1B, OTOP2, SOS2, STOX2, OR5AP2, PRTFDC1, KALRN, COL6A1, SLC30A10, TCF7L2, ANGPTL2, FANCA, MYBPC3, EFEMP1, RALB, EGLN3, TNXB, SH3PXD2A, ADAMTS8, BBS9, MFRP,
COL8A2, SPTBN1, GMDS, LPP, LMO7, DLC1, CDH11, THADA, ST7, CWC25, OR8H3, ANAPC1, KBTBD7, FBN2, SMG6, TMEM181, FBXO32, AKAP13, LTBP1, TRMT61B, OXA1L, THBS4, THSD7A, PDE7B, ELMO3,
PKHD1, TLCD5, EXOC6, P4HA2, NPAS3, CAPZA1, HDLBP, ARHGAP20, ADAMTS6, ABO, FNDC3B, NPAS2, TRAM2, BRD3, ADAMTS17, TMEM212, PCBP3, CAMTA2, BCAS3, RSPO1, WNT9B, IFT54, ANGPTL7, PRKAG2, NEDD4,
ANPEP, EXOSC10, FER, LTBP2, ETS1, DNALI1, GLT8D2, ALDH3A1, UBE2L3, WBP4, TSPAN18, RELN, COL26A1, RAPSN, COL24A1, EMCN, FERMT2, SYN3, SCFD2, NPLOC4, ANKH, CPXM1, SLC25A22, MTOR, MECOM,
PTPRJ, COL4A1, CHRNE, TMCO1, CAV2, NR1H3, SMAD3, FOLH1

Gene set: Tonometry
disease cluster belonging to disease group other (Genetic Association Database)
Link: https://www.disgenet.org/browser/0/1/0/C0040420
